Organism: Homo sapiens
Source: MSigDB 2026.2.Hs, KEGG legacy pathways

Members (178):
PHKB, MYLK, PDE1A, AVPR1A, PLCD1, P2RX7, CALML6, AVPR1B, HRH2, GRIN2A, CHRNA7, ADRA1D, PDE1B, ADRB3, ADCY8, DRD5, GNAL, GNA14, PPP3CC, PLCG1, LHCGR, VDAC1, TRPC1, BST1, CACNA1H,
DRD1, NOS1, HTR4, CACNA1C, ADORA2A, PLCD3, CACNA1E, PLCZ1, CHRM3, PLN, NTSR1, ADRA1A, RYR3, PHKA1, F2R, ITPR1, GRIN1, HTR7, GRPR, ADCY3, ERBB2, PTGFR, CAMK2D, VDAC2P5, SPHK1,
HTR2C, PRKCA, TACR3, PDE1C, PRKX, GNAS, LTB4R2, GRM1, ITPR3, CACNA1G, P2RX2, ATP2A3, NOS2, CACNA1A, BDKRB2, P2RX4, PLCB2, ATP2B4, CALML5, PTAFR, PHKG1, HTR2B, CACNA1F, SLC25A4, VDAC2,
EDNRB, GNA15, SLC25A6, P2RX1, CCKAR, ERBB4, ADRA1B, HTR6, OXTR, GRIN2D, ATP2B1, HRH1, RYR2, CAMK2G, CALM2, PHKA2, CACNA1I, ADCY7, CALML3, ATP2A1, PPP3R1, CHRM2, CYSLTR1, GNA11, HTR2A,
AGTR1, PLCG2, PDGFRB, PPP3R2, PLCD4, HTR5A, PRKCG, MYLK3, ADCY2, PTGER1, CALM3, ADCY4, CACNA1B, PRKACB, CACNA1S, BDKRB1, EGFR, SLC25A31, ADORA2B, PDGFRA, PTGER3, ADRB2, ITPKB, CAMK2A, ADRB1,
TBXA2R, VDAC3, PRKACA, ITPKA, TNNC1, SLC8A1, PLCB4, CD38, ATP2B2, PHKG2, PLCB3, NOS3, ITPR2, RYR1, P2RX3, CHRM5, PPP3CA, TRHR, SLC25A5, GRM5, TACR1, TACR2, P2RX5, PPID, P2RX6,
PTK2B, CHP2, ATP2A2, CCKBR, SLC8A3, TNNC2, CALM1, ADCY1, PRKCB, ERBB3, MYLK2, SLC8A2, CHRM1, PLCB1, PPP3CB, SPHK2, ADCY9, ATP2B3, CYSLTR2, CAMK4, PRKACG, GNAQ, CHP1, CACNA1D, GRIN2C,
EDNRA, PLCE1, CAMK2B

Set: KEGG_CALCIUM_SIGNALING_PATHWAY
Calcium signaling pathway. Ca2+ that enters the cell from the outside is a principal source of signal Ca2+. Entry of Ca2+ is driven by the presence of a large electrochemical gradient across the plasma membrane. Cells use this external source of signal Ca2+ by activating various entry channels with widely different properties. The voltage-operated channels (VOCs) are found in excitable cells and generate the rapid Ca2+ fluxes that control fast cellular processes. There are many other Ca2+-entry channels, such as the receptor-operated channels (ROCs), for example the NMDA (N-methyl-D-aspartate) receptors (NMDARs) that respond to glutamate. There also are second-messenger-operated channels (SMOCs) and store-operated channels (SOCs). The other principal source of Ca2+ for signalling is the internal stores that are located primarily in the endoplasmic/sarcoplasmic reticulum (ER/SR), in which inositol-1,4,5-trisphosphate receptors (IP3Rs) or ryanodine receptors (RYRs) regulate the release of Ca2+. The principal activator of these channels is Ca2+ itself and this process of Ca2+-induced Ca2+ release is central to the mechanism of Ca2+ signalling. Various second messengers or modulators also control the release of Ca2+. IP3, which is generated by pathways using different isoforms of phospholipase C (PLCbeta, delta, epsilon, gamma and zeta), regulates the IP3Rs. Cyclic ADP-ribose (cADPR) releases Ca2+ via RYRs. Nicotinic acid adenine dinucleotide phosphate (NAADP) may activate a distinct Ca2+ release mechanism on separate acidic Ca2+ stores. Ca2+ release via the NAADP-sensitive mechanism may also feedback onto either RYRs or IP3Rs. cADPR and NAADP are generated by CD38. This enzyme might be sensitive to the cellular metabolism, as ATP and NADH inhibit it. The influx of Ca2+ from the environment or release from internal stores causes a very rapid and dramatic increase in cytoplasmic calcium concentration, which has been widely exploited for signal transduction. Some proteins, such as troponin C (TnC) involved in muscle contraction, directly bind to and sense Ca2+. However, in other cases Ca2+ is sensed through intermediate calcium sensors such as calmodulin (CALM).
Exact source: hsa04020
